Organism: Gallus gallus
Source: miEAA, miRBase Chromosomes precursor

microRNAs (31):
gga-mir-132b gga-mir-6592 gga-mir-144 gga-mir-1666 gga-mir-22 gga-mir-12236 gga-mir-6585 gga-mir-1587 gga-mir-451 gga-mir-142 gga-mir-132a gga-mir-12235 gga-mir-1585 gga-mir-132c gga-mir-21 gga-mir-6639 gga-mir-12234 gga-mir-212 gga-mir-301b gga-mir-1567 gga-mir-130c gga-mir-2184b gga-mir-2184a gga-mir-1697 gga-mir-1592
gga-mir-1354 gga-mir-1689 gga-mir-1696 gga-mir-12233 gga-mir-7444 gga-mir-1698-1

microRNA set: Chromosome 19
